Organism: Mus musculus
Source: miEAA, miRWalk GO mature

microRNAs (15):
mmu-let-7b-5p, mmu-miR-124-3p, mmu-miR-15a-5p, mmu-miR-17-5p, mmu-miR-190a-5p, mmu-miR-19b-3p, mmu-miR-223-3p, mmu-miR-24-3p, mmu-miR-301b-3p, mmu-miR-340-5p, mmu-miR-34b-5p, mmu-miR-425-5p, mmu-miR-541-5p, mmu-miR-7b-5p, mmu-miR-9-5p

microRNA set: GO0035249 synaptic transmission glutamatergic
